GO term: transposable element silencing
Species: Caenorhabditis elegans
Database: Gene Ontology annotations
Description: Any process that decreases the frequency, rate or extent of transposable element expression. Includes both DNA transposons and retrotransposons.
Identifier: GO:0010526
Synonyms: negative regulation of transposition, RNA-mediated
Parent terms: is a negative regulation of gene expression
Regulates: negatively regulates retrotransposition
Aspect: biological process
Evidence codes: IEA electronic annotation

Genes annotated directly (1):
- prg-1 (Piwi-like protein 1): involved in, IEA
